Organism: Schizosaccharomyces pombe
Source: Gene Ontology annotations
Aspect: molecular function
Evidence codes: IBA biological aspect of ancestor

Genes annotated directly (1):
- vph1: enables, IBA

GO term: ATPase binding
Binding to an ATPase, any enzyme that catalyzes the hydrolysis of ATP.
Identifier: GO:0051117
Parent terms: is a enzyme binding
